hematopoietic progenitor cell differentiation
Bos taurus, Gene Ontology annotations

The process in which precursor cell type acquires the specialized features of a hematopoietic progenitor cell, a class of cell types including myeloid progenitor cells and lymphoid progenitor cells.

Identifier: GO:0002244
Synonyms: haematopoietic progenitor cell differentiation; haemopoietic progenitor cell differentiation; hemopoietic progenitor cell differentiation
Parent terms: is a cell differentiation; part of hemopoiesis
Child terms with annotated genes: myeloid progenitor cell differentiation (1); lymphoid progenitor cell differentiation (3); hematopoietic stem cell differentiation (5)
Aspect: biological process
Evidence codes: IBA biological aspect of ancestor; IEA electronic annotation; ISS sequence or structural similarity

Genes annotated directly (6):
- BMP4 (bone morphogenetic protein 4): involved in, IEA; ISS
- INHBA (inhibin subunit beta A): involved in, ISS; IEA
- KIT (KIT proto-oncogene, receptor tyrosine kinase): involved in, IBA
- SBDS (SBDS ribosome maturation factor): involved in, ISS; IEA
- TGFB1 (transforming growth factor beta 1): involved in, IEA; ISS
- TMEM190 (transmembrane protein 190): involved in, IBA

Genes annotated directly: involved in, IEA (9):
- A0AAF6ZDH4
- ATF2 (activating transcription factor 2)
- BLOC1S2 (biogenesis of lysosomal organelles complex 1 subunit 2)
- FST (follistatin)
- FSTL3 (follistatin like 3)
- LYN (LYN proto-oncogene, Src family tyrosine kinase)
- MIXL1 (Mix paired-like homeobox)
- PLEK (pleckstrin)
- PTPRC (protein tyrosine phosphatase receptor type C)

Further genes annotated to more specific terms (6):
- HOXB4 (homeobox B4)
- SHH (sonic hedgehog signaling molecule)
- MLF1 (myeloid leukemia factor 1)
- BATF (basic leucine zipper ATF-like transcription factor)
- UFL1 (UFM1 specific ligase 1)
- MLLT3 (MLLT3 super elongation complex subunit)
